# alkaloid biosynthetic process

Organism: Aspergillus nidulans FGSC A4
Source: Gene Ontology annotations
Aspect: biological process
Evidence codes: IBA biological aspect of ancestor

The chemical reactions and pathways resulting in the formation of alkaloids, nitrogen-containing natural products which are not otherwise classified as nonprotein amino acids, amines, peptides, amines, cyanogenic glycosides, glucosinolates, cofactors, phytohormones, or primary metabolite (such as purine or pyrimidine bases).

Genes annotated directly: involved in, IBA (7):
- ANIA_10289 (uncharacterized protein)
- nptA
- tdiB
- xptA
- xptB
- asqH2
- ANIA_11194 (uncharacterized protein)

Further genes annotated to more specific terms (10):
ANIA_00606, ANIA_07066, ANIA_07881, ANIA_08338, ANIA_09007, easC, tdiA, tdiC, tdiD, tdiE

Identifier: GO:0009821
Synonyms: alkaloid anabolism; alkaloid biosynthesis; alkaloid formation; alkaloid synthesis
Parent terms: is a alkaloid metabolic process; is a secondary metabolite biosynthetic process
Child terms with annotated genes: indole alkaloid biosynthetic process (6); terrequinone A biosynthetic process (5)
